Relations of Homo sapiens RPS15P2 in curated interaction databases, through Pathway Commons

RPS15P2 interacts with CEP57 (BioGRID) [PMID 23443559]; TP53 (BioGRID) [PMID 23443559].